Tracheoesophageal Fistula
Homo sapiens, Enrichr library DisGeNET

Set type: genes associated with a disease
Resource: https://www.disgenet.org

Genes (46):
- FANCB (FA complementation group B)
- BRIP1 (BRCA1 interacting DNA helicase 1)
- FANCG (FA complementation group G)
- ERCC4 (ERCC excision repair 4, endonuclease catalytic subunit)
- CYBB (cytochrome b-245 beta chain)
- RAD51C (RAD51 paralog C)
- SLX4 (SLX4 structure-specific endonuclease subunit)
- FANCM (FA complementation group M)
- FGF20 (fibroblast growth factor 20)
- FANCI (FA complementation group I)
- PALB2 (partner and localizer of BRCA2)
- ZIC3 (Zic family zinc finger 3)
- SHH (sonic hedgehog signaling molecule)
- WRAP53 (WD repeat containing antisense to TP53)
- DKC1 (dyskerin pseudouridine synthase 1)
- RET (ret proto-oncogene)
- SPECC1L (sperm antigen with calponin homology and coiled-coil domains 1 like)
- CHD7 (chromodomain helicase DNA binding protein 7)
- MYCN (MYCN proto-oncogene, bHLH transcription factor)
- NOP10 (NOP10 ribonucleoprotein)
- TERC (telomerase RNA component)
- PCSK5 (proprotein convertase subtilisin/kexin type 5)
- NCF2 (neutrophil cytosolic factor 2)
- GREB1L (GREB1 like retinoic acid receptor coactivator)
- FANCL (FA complementation group L)
- FANCD2 (FA complementation group D2)
- SOX2 (SRY-box transcription factor 2)
- FANCC (FA complementation group C)
- TINF2 (TERF1 interacting nuclear factor 2)
- FANCE (FA complementation group E)
- RTEL1 (regulator of telomere elongation helicase 1)
- FANCF (FA complementation group F)
- NCF1 (neutrophil cytosolic factor 1)
- NHP2 (NHP2 ribonucleoprotein)
- TERT (telomerase reverse transcriptase)
- GLI3 (GLI family zinc finger 3)
- ITGA8 (integrin subunit alpha 8)
- BRCA2 (BRCA2 DNA repair associated)
- CYBA (cytochrome b-245 alpha chain)
- HOXD13 (homeobox D13)
- MID1 (midline 1)
- PARN (poly(A)-specific ribonuclease)
- USB1 (U6 snRNA biogenesis phosphodiesterase 1)
- FANCA (FA complementation group A)
- CTC1 (CST telomere replication complex component 1)
- NCF4 (neutrophil cytosolic factor 4)
